Thrombocytopenia (MP:0003179)
Mus musculus, Enrichr library KOMP2 Mouse Phenotypes 2022

Set type: genes associated with a phenotype
Resource: https://www.mousephenotype.org/

Genes (123):
- Acbd5 (acyl-Coenzyme A binding domain containing 5)
- Acsl4 (acyl-CoA synthetase long-chain family member 4)
- Akap8l (A kinase anchor protein 8-like)
- Ankrd44 (ankyrin repeat domain 44)
- Arhgef2 (Rho/Rac guanine nucleotide exchange factor 2)
- Arrb1 (arrestin, beta 1)
- Aspm (abnormal spindle microtubule assembly)
- Atp13a3 (ATPase type 13A3)
- Baiap2 (brain-specific angiogenesis inhibitor 1-associated protein 2)
- Bbs5 (Bardet-Biedl syndrome 5)
- Bcl3 (B cell leukemia/lymphoma 3)
- Bin2 (bridging integrator 2)
- Bloc1s2 (biogenesis of lysosomal organelles complex-1, subunit 2)
- Brip1 (BRCA1 interacting protein C-terminal helicase 1)
- Capza1 (capping actin protein of muscle Z-line subunit alpha 1)
- Cdan1 (codanin 1)
- Cfi (complement component factor i)
- Clpp (caseinolytic mitochondrial matrix peptidase proteolytic subunit)
- Crlf3 (cytokine receptor-like factor 3)
- Ctsa (cathepsin A)
- Cxcl12 (C-X-C motif chemokine ligand 12)
- Cxcr1 (C-X-C motif chemokine receptor 1)
- Dcun1d3 (defective in cullin neddylation 1 domain containing 3)
- Dll1 (delta like canonical Notch ligand 1)
- Elmod1 (ELMO/CED-12 domain containing 1)
- Entpd1 (ectonucleoside triphosphate diphosphohydrolase 1)
- Epc2 (enhancer of polycomb homolog 2)
- Ephx1 (epoxide hydrolase 1, microsomal)
- Etv6 (ets variant 6)
- Fbn2 (fibrillin 2)
- Fbxo11 (F-box protein 11)
- Fbxo36 (F-box protein 36)
- Fntb (farnesyltransferase, CAAX box, beta)
- Foxo3 (forkhead box O3)
- Fsbp (fibrinogen silencer binding protein)
- Gatm (glycine amidinotransferase (L-arginine:glycine amidinotransferase))
- Ghrhr (growth hormone releasing hormone receptor)
- Gipc3 (GIPC PDZ domain containing family, member 3)
- Gna11 (guanine nucleotide binding protein, alpha 11)
- Gnl1 (guanine nucleotide binding protein-like 1)
- Golt1a (golgi transport 1A)
- Gp1bb (glycoprotein Ib, beta polypeptide)
- Gp2 (glycoprotein 2 zymogen granule membrane)
- Grin1 (glutamate receptor, ionotropic, NMDA1 (zeta 1))
- Herc6 (hect domain and RLD 6)
- Hs3st3a1 (heparan sulfate (glucosamine) 3-O-sulfotransferase 3A1)
- Hsf2bp (heat shock transcription factor 2 binding protein)
- Ikzf3 (IKAROS family zinc finger 3)
- Irf8 (interferon regulatory factor 8)
- Kcnip4 (Kv channel interacting protein 4)
- Kctd1 (potassium channel tetramerisation domain containing 1)
- Kctd2 (potassium channel tetramerisation domain containing 2)
- Knstrn (kinetochore-localized astrin/SPAG5 binding)
- Lamc3 (laminin gamma 3)
- Lca5l (Leber congenital amaurosis 5-like)
- Lepr (leptin receptor)
- Lhcgr (luteinizing hormone/choriogonadotropin receptor)
- Lrrk1 (leucine-rich repeat kinase 1)
- Ltn1 (listerin E3 ubiquitin protein ligase 1)
- Ly6g6d (lymphocyte antigen 6 family member G6D)
- Lyn (Lyn proto-oncogene, Src family tyrosine kinase)
- Lypd2 (Ly6/Plaur domain containing 2)
- Man2a1 (mannosidase 2, alpha 1)
- Mapda (N6-Methyl-AMP deaminase)
- Mecom (MDS1 and EVI1 complex locus)
- Mfsd1 (major facilitator superfamily domain containing 1)
- Mllt3 (myeloid/lymphoid or mixed-lineage leukemia; translocated to, 3)
- Mmaa (methylmalonic aciduria (cobalamin deficiency) type A)
- Mpig6b (megakaryocyte and platelet inhibitory receptor G6b)
- Mpv17 (MpV17 mitochondrial inner membrane protein)
- Msn (moesin)
- Nbeal2 (neurobeachin-like 2)
- Npepps (aminopeptidase puromycin sensitive)
- Nsun5 (NOL1/NOP2/Sun domain family, member 5)
- Ntn4 (netrin 4)
- Nucb1 (nucleobindin 1)
- Osm (oncostatin M)
- Ovol1 (ovo like zinc finger 1)
- Oxr1 (oxidation resistance 1)
- Paox (polyamine oxidase (exo-N4-amino))
- Pdss2 (prenyl (solanesyl) diphosphate synthase, subunit 2)
- Peak1 (pseudopodium-enriched atypical kinase 1)
- Phldb1 (pleckstrin homology like domain, family B, member 1)
- Pld3 (phospholipase D family member 3)
- Ppp2r2b (protein phosphatase 2, regulatory subunit B, beta)
- Psph (phosphoserine phosphatase)
- Rab3gap2 (RAB3 GTPase activating protein subunit 2)
- Ralgps1 (Ral GEF with PH domain and SH3 binding motif 1)
- Rapgef4 (Rap guanine nucleotide exchange factor (GEF) 4)
- Rasa1 (RAS p21 protein activator 1)
- Rwdd1 (RWD domain containing 1)
- Rxfp4 (relaxin family peptide receptor 4)
- Septin5 (septin 5)
- Setdb2 (SET domain, bifurcated 2)
- Setmar (SET domain without mariner transposase fusion)
- Sgms1 (sphingomyelin synthase 1)
- Sik3 (SIK family kinase 3)
- Ska2 (spindle and kinetochore associated complex subunit 2)
- Slc24a3 (solute carrier family 24 (sodium/potassium/calcium exchanger), member 3)
- Slc29a3 (solute carrier family 29 (nucleoside transporters), member 3)
- Slc38a10 (solute carrier family 38, member 10)
- Smc5 (structural maintenance of chromosomes 5)
- Srcap (Snf2-related CREBBP activator protein)
- Srsf9 (serine and arginine-rich splicing factor 9)
- Stk33 (serine/threonine kinase 33)
- Sun5 (Sad1 and UNC84 domain containing 5)
- Susd6 (sushi domain containing 6)
- Tbc1d22a (TBC1 domain family, member 22a)
- Tcf25 (transcription factor 25 (basic helix-loop-helix))
- Tmem127 (transmembrane protein 127)
- Tmem72 (transmembrane protein 72)
- Tnip1 (TNFAIP3 interacting protein 1)
- Tnks (tankyrase, TRF1-interacting ankyrin-related ADP-ribose polymerase)
- Lcp1 (lymphocyte cytosolic protein 1)
- Tpte (transmembrane phosphatase with tensin homology)
- Trap1 (TNF receptor-associated protein 1)
- Trmt1l (tRNA methyltransferase 1 like)
- Tyk2 (tyrosine kinase 2)
- Usp30 (ubiquitin specific peptidase 30)
- Usp38 (ubiquitin specific peptidase 38)
- Washc5 (WASH complex subunit 5)
- Xbp1 (X-box binding protein 1)
- Ywhab (tyrosine 3-monooxygenase/tryptophan 5-monooxygenase activation protein, beta polypeptide)
